Organism: Mus musculus
Source: Gene Ontology annotations
Aspect: biological process
Evidence codes: ISO sequence orthology; TAS traceable author statement

Genes annotated directly (2):
- Agbl3 (ATP/GTP binding protein-like 3): involved in, TAS; ISO
- Agtpbp1 (ATP/GTP binding protein 1): involved in, TAS; ISO

Genes annotated directly: involved in, TAS (4):
- Agbl2 (ATP/GTP binding protein-like 2)
- Agbl1 (ATP/GTP binding protein-like 1)
- Agbl4 (ATP/GTP binding protein-like 4)
- Agbl5 (ATP/GTP binding protein-like 5)

GO term: protein side chain deglutamylation
The removal of a glutamate residue from the side chain of a protein. Glutamate side chains are added to glutamic acid residues within the primary protein sequence during polyglutamylation.
Identifier: GO:0035610
Synonyms: removal of posttranslational polyglutamylation
Parent terms: is a protein deglutamylation
